# PMC10894836__F4

Organism: Homo sapiens
Source: Harmonizome dataset PFOCR Pathway Figure Associations 2024
Set type: pathway
Association: protein-pathway associations extracted from figures in published literature
Measurement: association by literature curation

MiRNAs in Müller cells on retinal regeneration (Pathway Figure Optical Character Recognition, )

Genes (10):
- CDH1 (cadherin 1)
- CRX (cone-rod homeobox)
- CTDSP1 (CTD small phosphatase 1)
- DKK3 (dickkopf Wnt signaling pathway inhibitor 3)
- HSPD1 (heat shock protein family D (Hsp60) member 1)
- ITGB1 (integrin subunit beta 1)
- KLF4 (KLF transcription factor 4)
- LIN28A (lin-28 RNA binding posttranscriptional regulator A)
- SOX2 (SRY-box transcription factor 2)
- TPM1 (tropomyosin 1)

Study: PMC10894836
Link: https://pfocr.wikipathways.org/figures/PMC10894836__F4.html
